RNAi transport defective
Caenorhabditis elegans, WormBase phenotype annotations

Animals are deficient in the transport of silencing RNAs between cells during the systemic RNAi response process.

Identifier: WBPhenotype:0002374
Parent terms: is a RNAi response variant

Genes whose perturbation gives this phenotype (1):
- sid-3 (Tyrosine-protein kinase sid-3): (allele) WBPaper00041467
